microRNA set: mmu04110 Cell cycle
Species: Mus musculus
Database: miEAA, miRWalk Pathways mature

microRNAs (52):
mmu-miR-503-5p, mmu-miR-291a-3p, mmu-miR-291b-3p, mmu-mir-137, mmu-miR-30e-5p, mmu-miR-9-5p, mmu-miR-136-5p, mmu-miR-340-5p, mmu-miR-24-3p, mmu-miR-22-3p, mmu-miR-31-5p, mmu-mir-98, mmu-let-7c-5p, mmu-miR-16-5p, mmu-miR-449a-5p, mmu-miR-335-5p, mmu-miR-195a-5p, mmu-miR-145a-5p, mmu-miR-103-3p, mmu-miR-106b-5p, mmu-miR-18a-5p, mmu-miR-758-3p, mmu-miR-122-5p, mmu-miR-124-3p, mmu-miR-223-3p,
mmu-miR-29b-3p, mmu-miR-297a-5p, mmu-miR-302d-3p, mmu-miR-133a-3p, mmu-miR-295-3p, mmu-miR-301b-3p, mmu-miR-17-5p, mmu-miR-294-3p, mmu-miR-15a-5p, mmu-miR-23b-3p, mmu-miR-132-3p, mmu-miR-451a, mmu-miR-26a-5p, mmu-miR-425-5p, mmu-let-7b-5p, mmu-miR-27b-3p, mmu-miR-140-5p, mmu-miR-149-5p, mmu-miR-455-3p, mmu-miR-709, mmu-mir-132, mmu-miR-181a-5p, mmu-miR-362-5p, mmu-miR-93-5p, mmu-miR-19b-3p,
mmu-miR-324-3p, mmu-miR-7b-5p
